Organism: Homo sapiens
Source: Enrichr library DepMap CRISPR GeneDependency CellLines 2023
Set type: genes whose CRISPR knockout reduces the fitness of a cancer cell line
Resource: https://depmap.org/

Genes (550):
MED25, HES7, DPPA5, C3orf38, ZNF638, SRSF9, NCKAP1, SELENOH, VOPP1, ZNF622, NDUFAF3, SPRY4, ZNF143, GLMN, PRCC, LARS2, DPM1, OGA, SEPSECS, PPP1CC, MICOS10, KLF16, DCP2, MRPS35, MRPS7,
PTAR1, CNOT2, PHLDA2, AARS2, POLG2, DSCC1, TSLIG3B, RPS10, LIG1, CHD8, NFRKB, ALG8, ZNHIT1, KRT31, EXT1, HNRNPR, BBLN, BLTP2, HEATR3, PAK2, YTHDF2, PIGH, RSAD1, SLC4A7, QRSL1,
NCMAP, H1-2, RRAGC, PFDN4, HECTD1, VPS52, BIRC2, MARCHF9, RPUSD4, ELAVL1, NME1, UBE2Z, LCE1F, SCYL1, UQCC3, LIN9, C1QBP, MRPL16, MRPL24, APEX2, ZNF593, HSF1, CASC3, SPAG9, PRPF39,
ITGB5, H3C2, SPTSSA, TXNDC17, SSX5, ODR4, COASY, RPL36A, KRT8, RMND5A, SLC25A38, SEPTIN2, ZC3H10, MRPL28, HYDIN, RPL6, UBC, TMEM97, CYB5R4, PDCL3, NDUFA6, ENO1, CHTOP, ILK, DPY30,
HNRNPA1L2, RBM10, RNF31, COA5, UBE2Q1, RMI2, DDX19A, TCERG1, ACSL3, NR2C2AP, CTDSPL2, SNRPD3, LSM12, DPH5, RARS2, MOCS1, LYSMD1, ANKRD65, PRAMEF18, HSPA14, MRPL18, SVBP, MRPL15, LLPH, PSTK,
MRPL9, SMG1, NFATC2IP, DNLZ, DICER1, RHOA, ZNF217, RNF40, TRMT6, ARHGEF7, KRTAP21-1, NPEPPS, CDK5RAP3, CIT, RNASEK, ALG5, MMP23B, KAT2A, KDM8, RANBP1, KHDRBS1, TIAL1, FGFR1, RBBP7, CENPX,
PHF12, RBM12, POLR1D, PARS2, COQ2, RCC1L, ATP23, ICE2, PXN, TWNK, ANKRD17, HSD17B10, FAM229A, VPS4A, ACACA, NXT1, RPRD1B, TRIM61, EHMT2, DPH6, CLUH, ARMC5, RPL23A, DPM3, CYC1,
ATP5MC1, FASN, DDN, E2F3, NDUFAF6, GATB, PTP4A2, PSME3, METTL15, CSDE1, TIPRL, MYO9B, GJC3, ZNRD2, MRPL46, RPL13A, RBM18, MSH2, OR2T2, TRNAU1AP, DAXX, KRTAP4-3, LCMT1, MED16, SURF4,
GLRX5, RPL15, MED7, GOT2, SAMD4B, SCG5, LAMTOR4, NDUFAF2, CYP2A13, GNL1, COX19, CSH2, MCMBP, ZNF687, SMIM1, BRPF1, FUBP1, AGAP2, ELOF1, H2AC21, UFSP2, BTAF1, COQ5, MPHOSPH8, KRT33A,
NCOA4, EEF1A1, TIPARP, PKN2, TECR, MRPS18B, UBE2H, RBM34, UBA5, HID1, RTRAF, COX4I1, EARS2, GATC, WDR48, RNASEH2A, FERMT2, AHCYL1, POLE3, LRRC37A2, INTS4, PMM2, TIMM8A, PRRC2A, RAB13,
H3-3B, PLEKHM1, TOR2A, CCDC12, TYRO3, MRPL20, AURKAIP1, MRPL40, MT2A, NSMCE1, STN1, KLHL11, GON4L, PDCD6, ARPC2, RPL35A, PET117, CCDC74B, PPIP5K2, EAF1, UFL1, CDH2, SPRR1B, USP18, TMEM230,
TFAP4, PDCD6IP, MRPS31, UFM1, TRAF2, COX6C, BRK1, TSC22D2, EDC4, CHTF18, UBA6, VCL, BRD2, PEX1, ZZZ3, ITGAV, PDCD5, TRUB2, MRPS28, DERL2, TAF4, LUC7L2, CDK13, SUZ12, WAC,
LIN54, CCNE1, PBX2, ARF1, LIG3, CARS2, WDR70, SETD5, OST4, TM2D3, ANAPC7, ERAL1, HAPLN2, ACTR5, MRPS30, PDE12, WDR26, UBE2S, NDUFA13, DHX30, PRDM10, UCHL5, TFPT, USP1, NUTM2A,
DARS2, TIMM50, TEN1, MRPL14, MRPL12, DDRGK1, YWHAZ, PUM1, AKIRIN1, ZFR, PARL, WARS2, TRIR, FAF2, DRAP1, POLR2M, LDLR, MIPEP, IMMT, ENSA, RING1, PRDX2, TAX1BP3, IDH3A, CHTF8,
UBE2G2, TGIF1, VPS16, TAF1D, MRPL58, COA7, TEFM, SRSF4, MRPL50, PITRM1, TAF13, GPAT2, NME2, NFKBIE, ASCC3, PRUNE1, TRMT10C, MAP3K7, ZC3H13, PIK3CA, TLCD1, CTDNEP1, ATG9A, POT1, TAFAZZIN,
HEMK2, XRCC2, ZBTB7A, MRPS26, OTUD5, GRK2, NDUFA8, NDUFB4, LCE2C, MED15, HSD17B12, PRORP, SLC7A1, RNASEH2C, METTL1, VPS54, RDM1, C5orf15, RBSN, MTG1, EPOP, PMVK, COX11, DPH2, NDUFA2,
KRTAP10-9, SEPHS2, MTO1, MRPL17, FAM50A, MED24, AIFM1, PSMG1, SIGLEC11, ATP5ME, ATP5MG, FOSL1, UBIAD1, TUBG2, CDS2, NPM1, YAP1, ZFX, RPL7L1, PF4, INTS10, HUS1, POC1A, DVL1, DCAF15,
CIART, RIF1, BIRC6, MRPL48, TRAF6, MRPS6, EPC2, H2AC25, PRRC2C, IMPDH2, SCNM1, MED10, LST1, SLC25A41, RPL21, SOWAHC, GAGE12H, PTTG1, CDC25B, ELMO2, RPP25L, ZDHHC18, POLG, HNRNPD, PC,
CNOT7, ARHGAP11A, DDA1, SMS, MIEN1, NIPBL, NAA35, GATAD2A, MYBL2, ATP2C1, HARS2, PNKP, WDR36, LAGE3, KIF14, CLTCL1, FAM25A, DROSHA, SLC35B2, EGLN1, CIP2A, CDC25A, ANXA8L1, KAT7, NDUFAF7,
PRR3, ZNF468, RELA, NSMCE2, BRCA1, CTNND1, TWF1, MAPK1IP1L, DDX1, RPRD2, FCGR1A, METTL17, UQCR10, C17orf58, MRPL23, GPATCH1, CLK2, GCN1, TXNRD1, DPH1, LSM14A, TMSB10, KCTD10, TBC1D10B, TLN1,
ARID2, CHKA, NDUFB1, PTMS, IKBKG, ATXN7L3, NDUFB6, MRPS25, KRTAP5-3, DPM2, CERS2, LGALS9, SLC31A1, MLX, PTK2, RPS2, NASP, MTFMT, FANCM, ABHD15, USE1, ANKRD52, NFE2L3, MARK2, HIGD2A,
CTNNA1, PNISR, PPP6C, GPI, CXXC1, RRN3, RPSA, PPP4R3A, EFR3A, PEX11B, NDUFS2, KHDC4, OXSM, MED19, UNC45A, TFAP2A, TADA2A, YME1L1, SCAF4, OR9G1, TMEM11, DOLK, TADA3, BRMS1, WDR73

Gene list: ESS-1
